# granzyme-mediated programmed cell death signaling pathway

Organism: Mus musculus
Source: Gene Ontology annotations
Aspect: biological process
Evidence codes: IBA biological aspect of ancestor; IDA direct assay; IEA electronic annotation; IMP mutant phenotype; ISO sequence orthology; ISS sequence or structural similarity

The series of molecular signals induced by granzymes which triggers the cell death of a cell. The pathway starts with reception of a granzyme signal, and ends when the execution phase of cell death is triggered. Granzymes are serine proteases that are secreted by cytotoxic T cells and natural killer cells to induce cell death in target cells.

Genes annotated directly (10):
- Bnip3 (BCL2/adenovirus E1B interacting protein 3): involved in, IEA
- Gsdme (gasdermin E): involved in, ISO
- Gzma (granzyme A): involved in, ISS; IBA; IEA; ISO
- Gzmb (granzyme B): acts upstream of or within, IDA PMID:15454490; IMP (occurs in cytotoxic T cell) PMID:16618603 | involved in, IDA (part of defense response to bacterium) PMID:35705808; IDA PMID:35705808; IBA; ISO
- Gzmc (granzyme C): involved in, IBA; ISO
- Gzmk (granzyme K): involved in, IBA
- Lamp1 (lysosomal-associated membrane protein 1): involved in, IEA
- Nkg7 (natural killer cell group 7 sequence): involved in, IMP PMID:33911019
- Prf1 (perforin 1 (pore forming protein)): acts upstream of or within, ISO | involved in, IDA PMID:35705808; IEA; ISO
- Srgn (serglycin): involved in, ISS; IBA

Further genes annotated to more specific terms (1):
Ube4b

Identifier: GO:0140507
Parent terms: is a signal transduction; part of programmed cell death
Child terms with annotated genes: granzyme-mediated apoptotic signaling pathway (1)
